Gene set: regulation of neurogenesis (GO:0050767)
Species: Caenorhabditis elegans
Database: WormEnrichr library GO Biological Process AutoRIF Predicted zscore
Set type: genes predicted for the term from their co-expression with genes already linked to it

Genes (200):
aex-3, afd-1, agr-1, ags-3, alg-1, apl-1, arrd-4, asd-2, ast-1, atf-2, atf-6, B0198.3, bam-2, bed-2, bug-1, C02B10.3, C05E11.3, C08F1.11, C16H3.3, C17G1.5, C17H11.6, C29H12.6, C35E7.4, C44H9.7, C56G2.4,
cdh-9, ced-11, ceh-20, ceh-22, ceh-27, ceh-31, ceh-34, ceh-48, ceh-6, cfz-2, chd-7, che-2, chts-1, cpna-5, cst-1, cwn-1, cwn-2, daf-19, ddr-1, ddr-2, dep-1, dex-1, dgn-1, din-1, dlg-1,
dma-1, dpy-21, dpy-27, dsh-1, dyf-1, dyf-7, ebax-1, efn-2, egl-30, egl-46, eri-12, eva-1, F07A5.4, F10E7.9, F10G8.8, F11D5.1, F13E9.11, F14B4.1, F20C5.6, F26F12.3, F28E10.1, F33G12.6, F38B6.6, F47G4.4, F52G3.1,
F53B3.5, F54E4.3, F57A8.1, F57G12.1, F59B2.8, faxc-1, flcn-1, fmi-1, fmil-1, ftt-2, gldi-4, gogo-1, grdn-1, hbl-1, hlb-1, hpk-1, hst-3.2, ifa-3, igcm-3, igcm-4, jac-1, jmjd-3.1, jnk-1, K01A2.3, K09F5.6,
kal-1, lad-2, ldb-1, let-19, let-526, lgl-1, lim-4, lim-7, lin-11, lin-17, lin-59, lntl-1, lrch-1, lron-11, mab-20, madd-2, magi-1, magu-2, mapk-15, marc-4, max-1, mec-8, mig-10, mig-15, miz-1,
mks-3, mps-2, nab-1, ncam-1, ncx-3, nlr-1, nsy-1, nsy-4, pha-4, plx-2, pros-1, ptp-1, ptp-3, ptrg-1, pxd-1, R03H10.2, rabr-1, rga-2, rgs-1, rhgf-2, rig-1, rig-5, rsf-1, sad-1, sax-3,
scd-1, scpl-3, sdn-1, set-19, sfrp-1, skr-21, slo-1, spc-1, sup-12, sup-37, syd-1, syd-2, syd-9, syg-1, syg-2, T09B4.5, T28D6.4, tbx-2, tlp-1, toca-1, tsp-17, ttbk-7, ttx-1, ttyh-1, twf-2,
ugt-50, unc-115, unc-129, unc-3, unc-30, unc-44, unc-5, unc-6, unc-70, unc-73, unc-86, vab-3, W03G11.4, W04A8.4, W06H8.6, Y110A2AL.4, Y64G10A.7, Y67D8C.9, Y73F8A.5, zag-1, zfp-1, zig-10, zig-8, ZK287.1, ZK512.1
